# non-canonical Wnt signaling pathway (GO:0035567)

Organism: Rattus norvegicus
Source: miEAA, GO Annotations indirect mature

microRNAs (1):
rno-miR-124-3p
